GO term: specification of animal organ axis polarity
Species: Caenorhabditis elegans
Database: Gene Ontology annotations
Description: The process in which the polarity of an animal organ axis is specified.
Identifier: GO:0010084
Parent terms: is a specification of axis polarity; part of animal organ morphogenesis
Aspect: biological process
Evidence codes: IGI genetic interaction

Genes annotated directly (1):
- cwn-2 (Protein Wnt-2): involved in, IGI with lin-44 PMID:15369677; IGI with lin-44, mom-2 PMID:15369677; IGI with mom-2 PMID:16930586
